neuroblast division (GO:0055057)
Drosophila melanogaster, FlyEnrichr library GO Biological Process GeneRIF

Set type: genes linked to the term through PubMed papers that mention both

Genes (16):
- erm (earmuff)
- pon (partner of numb)
- numb (numb)
- insc (inscuteable)
- Rok (Rho kinase)
- asp (abnormal spindle)
- HDAC1 (Histone deacetylase 1)
- Cam (Calmodulin)
- mira (miranda)
- Pkn (Protein kinase N)
- stau (staufen)
- Pfdn2 (Prefoldin 2)
- cno (canoe)
- pins (partner of inscuteable)
- N (Notch)
- scrib (scribble)
